ERI1
Homo sapiens, miEAA, NPInter mature

microRNAs (30):
- hsa-miR-548a-3p
- hsa-miR-628-3p
- hsa-miR-570-3p
- hsa-miR-590-3p
- hsa-miR-4263
- hsa-miR-583
- hsa-miR-3151-5p
- hsa-miR-539-5p
- hsa-miR-3188
- hsa-miR-7-1-3p
- hsa-miR-1238-3p
- hsa-miR-3173-3p
- hsa-miR-610
- hsa-miR-936
- hsa-miR-548f-3p
- hsa-miR-576-3p
- hsa-miR-548x-3p
- hsa-miR-875-3p
- hsa-miR-589-3p
- hsa-miR-16-1-3p
- hsa-miR-517-5p
- hsa-miR-31-3p
- hsa-miR-3125
- hsa-miR-1293
- hsa-miR-548e-3p
- hsa-miR-708-3p
- hsa-miR-513a-3p
- hsa-miR-504-5p
- hsa-miR-7-2-3p
- hsa-miR-374b-3p
